Gene set: GOBP_POSITIVE_REGULATION_OF_CELL_CYCLE_PHASE_TRANSITION
Species: Mus musculus
Database: MSigDB 2026.2.Mm, GO biological process
Description: positive regulation of cell cycle phase transition
Exact source: GO:1901989

Members (120):
- Adam17 (a disintegrin and metallopeptidase domain 17)
- Adamts1 (ADAM metallopeptidase with thrombospondin type 1 motif 1)
- Aif1 (allograft inflammatory factor 1)
- Akt1 (Akt serine/threonine kinase 1)
- Anapc11 (anaphase promoting complex subunit 11)
- Anapc5 (anaphase-promoting complex subunit 5)
- Anapc7 (anaphase promoting complex subunit 7)
- Ankrd17 (ankyrin repeat domain 17)
- Anp32b (acidic nuclear phosphoprotein 32 family member B)
- Anxa1 (annexin A1)
- Apex1 (apurinic/apyrimidinic endonuclease 1)
- App (amyloid beta precursor protein)
- Atad5 (ATPase family, AAA domain containing 5)
- Birc5 (baculoviral IAP repeat-containing 5)
- Brd4 (bromodomain containing 4)
- Camk2d (calcium/calmodulin-dependent protein kinase II, delta)
- Ccnb1 (cyclin B1)
- Ccnd1 (cyclin D1)
- Ccnd2 (cyclin D2)
- Ccnd3 (cyclin D3)
- Ccne1 (cyclin E1)
- Ccne2 (cyclin E2)
- Cdc16 (CDC16 cell division cycle 16)
- Cdc20 (cell division cycle 20)
- Cdc23 (CDC23 cell division cycle 23)
- Cdc25a (cell division cycle 25A)
- Cdc25b (cell division cycle 25B)
- Cdc25c (cell division cycle 25C)
- Cdc7 (cell division cycle 7)
- Cdc73 (cell division cycle 73, Paf1/RNA polymerase II complex component)
- Cdk1 (cyclin dependent kinase 1)
- Cdk4 (cyclin dependent kinase 4)
- Cenpe (centromere protein E)
- Chek1 (checkpoint kinase 1)
- Chek2 (checkpoint kinase 2)
- Cpap (centrosome assembly and centriole elongation protein)
- Cpsf3 (cleavage and polyadenylation specificity factor 3)
- Crebbp (CREB binding protein)
- Csf1r (colony stimulating factor 1 receptor)
- Cul3 (cullin 3)
- Cul4a (cullin 4A)
- Cul4b (cullin 4B)
- Cyp1a1 (cytochrome P450, family 1, subfamily a, polypeptide 1)
- Dbf4 (DBF4 zinc finger)
- Ddr2 (discoidin domain receptor family, member 2)
- Ddx3x (DEAD box helicase 3, X-linked)
- Dtl (denticleless E3 ubiquitin protein ligase)
- Dyrk3 (dual-specificity tyrosine phosphorylation regulated kinase 3)
- Egfr (epidermal growth factor receptor)
- Eif4g1 (eukaryotic translation initiation factor 4, gamma 1)
- Ezh2 (enhancer of zeste 2 polycomb repressive complex 2 subunit)
- Fam83d
- Fbxo5 (F-box protein 5)
- Fgf10 (fibroblast growth factor 10)
- Gli1 (GLI-Kruppel family member GLI1)
- Gm42742
- Hspa2 (heat shock protein family A (Hsp70) member 2)
- Kcna5 (potassium voltage-gated channel, shaker-related subfamily, member 5)
- Klhl18 (kelch-like 18)
- Kmt2e (lysine (K)-specific methyltransferase 2E)
- Larp7 (La ribonucleoprotein 7, transcriptional regulator)
- Lmnb1 (lamin B1)
- Lsm10 (U7 snRNP-specific Sm-like protein LSM10)
- Lsm11 (U7 snRNP-specific Sm-like protein LSM11)
- Mad1l1 (MAD1 mitotic arrest deficient 1-like 1)
- Mad2l1bp (MAD2L1 binding protein)
- Mapk15 (mitogen-activated protein kinase 15)
- Mblac1 (metallo-beta-lactamase domain containing 1)
- Mdm2 (MDM2 proto-oncogene)
- Mepce (methylphosphate capping enzyme)
- Mir124a-1 (microRNA 124a-1)
- Mir124a-2 (microRNA 124a-2)
- Mir124a-3 (microRNA 124a-3)
- Mta3 (metastasis associated 3)
- Mtbp (MDM2 binding protein)
- Neurog1 (neurogenin 1)
- Npm1 (nucleophosmin 1)
- Nsmce2 (NSE2/MMS21 homolog, SMC5-SMC6 complex SUMO ligase)
- Paf1 (Paf1, RNA polymerase II complex component)
- Pbx1 (pre B cell leukemia homeobox 1)
- Pim1 (Pim1, proto-oncogene, serine/threonine kinase)
- Pkp3 (plakophilin 3)
- Plcb1 (phospholipase C, beta 1)
- Plcg2 (phospholipase C, gamma 2)
- Plk1 (polo like kinase 1)
- Plrg1 (pleiotropic regulator 1)
- Ppp1r10 (protein phosphatase 1, regulatory subunit 10)
- Prap1 (proline-rich acidic protein 1)
- Rab11a (RAB11A, member RAS oncogene family)
- Rad51b (RAD51 paralog B)
- Rad51c (RAD51 paralog C)
- Rb1 (RB transcriptional corepressor 1)
- Rcc2 (regulator of chromosome condensation 2)
- Rdx (radixin)
- Rgcc (regulator of cell cycle)
- Rptor (regulatory associated protein of MTOR, complex 1)
- Rrm1 (ribonucleotide reductase M1)
- Rrm2 (ribonucleotide reductase M2)
- Rrm2b (ribonucleotide reductase M2 B (TP53 inducible))
- Sass6 (SAS-6 centriolar assembly protein)
- Sin3a (SIN3 transcription regulator family member A)
- Ska1 (spindle and kinetochore associated complex subunit 1)
- Ska3 (spindle and kinetochore associated complex subunit 3)
- Smarcd3 (SWI/SNF related BAF chromatin remodeling complex subunit D3)
- Stil (Scl/Tal1 interrupting locus)
- Stox1 (storkhead box 1)
- Stxbp4 (syntaxin binding protein 4)
- Tbx1 (T-box 1)
- Tbx2 (T-box 2)
- Tert (telomerase reverse transcriptase)
- Tfdp1 (transcription factor Dp 1)
- Tgfb1 (transforming growth factor, beta 1)
- Tmod3 (tropomodulin 3)
- Trp63 (transformation related protein 63)
- Ube2c (ubiquitin-conjugating enzyme E2C)
- Ube2e2 (ubiquitin-conjugating enzyme E2E 2)
- Usp44 (ubiquitin specific peptidase 44)
- Vps4b (vacuolar protein sorting 4B)
- Wee1 (WEE 1 homolog 1 (S. pombe))
- Wnt10b (WNT family member 10B)
